# signaling receptor activator activity

Organism: Mus musculus
Source: miEAA, miRPathDB GO Molecular function mature

microRNAs (5):
mmu-miR-133a-3p, mmu-miR-675-3p, mmu-miR-3112-5p, mmu-miR-27a-5p, mmu-miR-133b-3p
